Organism: Homo sapiens
Source: Enrichr library DisGeNET
Set type: genes associated with a disease
Resource: https://www.disgenet.org

Genes (62):
ARL6IP1, ASAH1, ATP7B, CAPN3, CCN6, CHCHD10, COASY, CPT1C, CYP27B1, CYP2R1, DARS2, DDHD1, DHTKD1, DMD, DNM1, EHMT1, EIF2S3, ERLIN1, FA2H, FBXO38, FKRP, GAN, GJB1, GOSR2, HK1,
HSPB1, HSPB3, IGHMBP2, KY, LMNA, LRP4, MFN2, MICU1, MORC2, NACC1, NKX2-1, ORAI1, PLEKHG5, PNPLA2, POMT1, PRX, REEP1, SBF2, SETX, SGCD, SH3TC2, SLC18A3, SLC25A19, SLC34A3, SLC5A7,
SNAP25, SPART, SPG11, STRADA, SURF1, TCAP, TGM6, TPM2, TPP1, TRAPPC11, TTBK2, VDR

Gene list: Difficulty walking
